# nitric oxide biosynthetic process (GO:0006809)

Organism: Mus musculus
Source: miEAA, GO Annotations indirect mature

microRNAs (51):
- mmu-let-7e-5p
- mmu-miR-124-3p
- mmu-miR-125a-5p
- mmu-miR-129-1-3p
- mmu-miR-129-2-3p
- mmu-miR-129-5p
- mmu-miR-146a-5p
- mmu-miR-155-5p
- mmu-miR-17-5p
- mmu-miR-182-5p
- mmu-miR-1896
- mmu-miR-190a-5p
- mmu-miR-1927
- mmu-miR-19b-3p
- mmu-miR-1b-5p
- mmu-miR-203-3p
- mmu-miR-223-3p
- mmu-miR-27a-3p
- mmu-miR-28b
- mmu-miR-28c
- mmu-miR-297a-5p
- mmu-miR-298-5p
- mmu-miR-301b-3p
- mmu-miR-3064-5p
- mmu-miR-3085-3p
- mmu-miR-3097-5p
- mmu-miR-30e-5p
- mmu-miR-3103-3p
- mmu-miR-3110-3p
- mmu-miR-324-3p
- mmu-miR-340-5p
- mmu-miR-3470a
- mmu-miR-3473c
- mmu-miR-425-5p
- mmu-miR-450b-5p
- mmu-miR-466b-3p
- mmu-miR-466c-3p
- mmu-miR-466f-3p
- mmu-miR-466m-3p
- mmu-miR-466o-3p
- mmu-miR-466p-3p
- mmu-miR-466q
- mmu-miR-467f
- mmu-miR-488-5p
- mmu-miR-509-5p
- mmu-miR-5133
- mmu-miR-669c-3p
- mmu-miR-684
- mmu-miR-758-3p
- mmu-miR-7b-5p
- mmu-miR-9-5p
